CTCF T47D HG19
Homo sapiens, ChEA3, ENCODE ChIP-seq library

Content: genes bound by the factor in one ENCODE ChIP-seq experiment

Putative targets (1090):
ADCY5, ASB6, FITM2, TTC5, AP4E1, XYLB, MAP6D1, CBLL1, HNF1A-AS1, SLC4A8, NFKBIA, SMARCC2, TTC21B, ANKRD20A4P, ATP6V0D1, RASGRP1, F5, SCNN1G, KCNH1, HOOK2, CREB5, TIPARP-AS1, CYP1B1, TLL2, GNAS,
BCO2, MAFA, TMBIM6, ADCK5, GBX2, CDC73, ARL6IP1, NYAP1, FTCDNL1, MTFR1, ZBTB39, PCDHGA7, DUSP1, RGL1, PCDHB8, ATG16L1, ALDH7A1, PIEZO1, MUCL1, PLCB1, HECTD1, RNF216P1, ST6GALNAC2, SACK1H, SNAI1,
POLR2H, FGFBP3, ATF7IP, PXN, NDUFAB1, BARX2, MAP1LC3C, MIR1915, MIR3185, LYSMD3, ZNF833P, RNF215, PCNX1, PPP2CB, DTX4, HAUS7, CHD1L, NXPH3, DENND4B, INTS7, ARPC5, NBN, RNF150, DGAT1, CARM1,
MAPK8IP3, RPP14, SNHG7, ANKRD20A5P, BCRP2, SYCE3, FBXO43, EIF2S1, VPS18, GALNT4, PDE4A, ZFAND4, NRG2, NAA20, PCDHB6, EPHA6, AP3M2, NME1-NME2, SNORA17A, API5, FMNL3, BOLA3-DT, DRD1, MZT2B, TP53,
DECR1, RPL26, NT5C, ZNHIT2, ABCD4, ECHDC2, SLC33A2, CCDC59, P2RX4, RRAGB, HPD, POLR2J4, MTERF1, ATP6V1G2, CD8A, RHOT2, FMO4, CCDC85A, WWOX, SLC61A1, GNPTAB, ECE2, ZNF3, ZBBX, PPP5C,
XKR8, BCL2L1, SELENOM, ELMOD2, PXYLP1, NCKIPSD, EIF1B, FAM89B, ABCB10, ADAP1, MIR4664, BYSL, PCDHB17P, ATMIN, SLC30A5, EXOG, ACBD4, NHLRC1, BICDL3P, HSD3B7, ADPRS, TM7SF3, TONSL, RGS6, SRD5A3,
TSFM, PCDHA11, RPGR, SARS2, STK17A, LPGAT1, TCTN3, RP9P, MELTF-AS1, SNHG11, CCDC110, GUSBP4, SLC9A7, MESP1, MARCHF5, RP9, CSNK1G1, ATP5MC2, RPS3A, PPP1R9A, KDELR1, RPP40, ALG3, PINX1, KCNE1,
H2AZ2, MIR663A, TSEN54, KCTD18, ZW10, UBE2Q2P1, CASKIN2, FDXACB1, MRPL34, CHD9, ALG10, OS9, GUSBP1, GUCY2EP, ABCA15P, PLXNB3, EEIG2, FAM225A, PKN3, HNRNPLL, CNEP1R1, ABLIM3, REXO1, FBXW5, TBX1,
RPS15, THAP11, TPR, RPS20, JADE1, GRAMD1C, SCN2A, CHST13, CEP70, CTCF, GSTA4, MAP4K5, RASAL1, CRLF3, NFKBIL1, DDX46, TATDN1, BCAS4, NMB, PSMD9, DDX11L2, MND1, KRTCAP2, MIR100HG, TMEM106C,
ABR, RASGEF1C, RNF146, ANP32B, RHOF, LRRC4C, YTHDF2, FRG1, DHRS13, UBE4B, SPEF1, NEK5, ANTXR1, PAK6, LACTB2, CDKN2B, EHD2, PPIL4, NUDT8, CISD3, ROR2, FLVCR2, MRGPRF, EML3, DNAJC11,
MGAT5B, EIF3G, CCDC144CP, ANKRD20A2P, PPM1F, SSBP1, EPB41L4B, CLSTN2, EXD1, NRTN, H2AX, RAD52, RBM17, SECISBP2, NLE1, RGMB, ARHGAP22, ARPC3, GHR, MAPK1IP1L, ZBTB7B, XTBD1, CEP135, PCDHGB1, THBS1,
HAX1, UPK2, MELTF, STK10, MRPS34, CCPG1, TMEM65, ANKRD2, GMIP, IPO9, DIP2B, RPS14, ZBTB34, PNMT, TOX4, MOB3B, CELF1, CACYBP, TGM2, CEBPB, PTBP3, GABRA5, INKA1, CDS2, ZFP91-CNTF,
DHRS7, ATL1, GOLT1A, OTOP2, EMP2, DOP1A, FANCI, COL27A1, FAM184A, NETO2, TNFRSF21, FAM225B, POLR1F, AHCYL1, FUCA1, MED20, RPL38, MIR4672, ZNF25, FGF8, SAA3P, CCDC144BP, GABPB2, PALM2AKAP2, SLC48A1,
ABCA17P, N4BP2, ANKRD20A3P, TRIM8, ZFP91, RARS1, MAPKBP1, LRIG2, PRDM4, OXR1, MAP2K7, PINK1, GORASP2, ZC3H12C, CPSF1, EARS2, SYNM, LSM11, ALCAM, STAU2, CAPRIN2, MAPK14, EXT2, NEURL3, SGPL1,
POLR3E, NDUFAF4, EFHD1, RNF7, PLK3, APOO, PCDHB11, ACSM1, LTBP2, SOCS2, DGKA, ZNF777, CORO2A, WNT1, NUS1, CCDC83, KCTD6, PLA2G4D, KPTN, MED23, NDUFB7, PSMD3, NECTIN1, MRPL11, PRIMA1,
ATAD2B, CLTB, COG2, STAG1, PATZ1, TYSND1, ASF1B, KDM3B, SPATA2L, BEND6, IL1RAP, LRFN2, DPY19L1, GULP1, NPDC1, SPEF2, MAP3K5, DCTPP1, LGI4, MYCN, SYS1-DBNDD2, NHEJ1, HLCS, CLPB, GSE1,
PTMA, POLR3B, ZNF843, NOM1, MTMR6, NME1, FRMD6-AS1, RSL24D1, FOXD2, NPPC, DHX8, TTC19, TMEM184A, FAM201A, BEND3, LPIN3, SRP9, HBEGF, SRXN1, NCOA4, RASD1, PCDHAC1, TPGS1, ROM1, EID2B,
ANXA2P2, R3HCC1, MIEN1, TOR2A, DCXR, MYLIP, STX16, PGLYRP2, CBL, PCDHB9, AARS2, MIR3615, ITGA10, NDUFA6, CARMIL1, PCDHB10, KCNK5, PAX2, NAE1, POLR3A, PCDHGA6, GOT2, ARL2, CST9, DEF8,
KCNA2, UNC5CL, EPB41L4A-AS1, ZNF462, STIM1, SUFU, KITLG, PCNA, CPE, NDUFB10, ADAMTS17, ALAD, ACTB, SYT17, NECAP2, ZNF398, EIF2D, ALKBH2, TDRD7, MC3R, MYO18A, GATAD1, DNMT3A, ANKRD52, TRAF6,
CILK1, ALOXE3, TFEB, ZNF491, CERCAM, TAMM41, GAA, CPNE4, NHERF1, DNAH7, ENDOG, TRPC4AP, C1QBP, PDS5A, ZDHHC8BP, NOP53, BAIAP2L1, RUSC1-AS1, BNIP1, UBE3D, PCDHGA2, ABCA3, UTP3, MAP2, MEGF10,
ADRA1B, SLC60A2, PIM1, CLDN1, NOL7, INSYN2B, SLC35B1, DDX18, STX16-NPEPL1, AGAP2-AS1, CHP1, DDX11L10, PRPF18, ZNRF2, TOMM40L, EIF2S3, TIPE2, TP53I3, SLC9C1, KAT5, CIAO3, EIF1B-AS1, VPS4A, NGFR, RBM45,
SNORD124, SLC43A2, MIR4683, FAF2, TRIM46, TRIM58, NDUFV1, BOD1, NEDD4L, GLIPR1L1, PRKAB2, CBX4, SLC39A8, OSBPL3, WDR41, NRARP, BLVRB, HOXB5, FRA10AC1, CDKL4, SPATA41, RALGDS, PCDHA4, CCDC85B, ZNF114,
POU2F1, HTR1E, NECTIN2, ESRRA, ITM2B, VDR, GAREM1, NSMCE4A, NIPAL1, NOB1, PPFIBP2, CCDC6, BATF3, CLU, IDE, HOXA10, BAZ2A, RNF214, MED4, VESTAR, TRIM65, SPOCK1, SCN8A, PCDHB7, SELL,
TAF1C, HSD17B6, MIR130A, RBM19, PPM1H, TAFA2, MTF1, NME3, PRMT3, FAM162A, PLCB3, VEGFA, DAGLA, ANKRD6, PDK2, DHX34, MRPS12, PCDHA5, RPL36, RBBP5, SLCO3A1, HRK, AAAS, USP2, CENPS-CORT,
CCDC124, DSEL, RADIL, FAM171A2, SNRPE, MRPS2, GINS4, RGS9, OLFML3, PIGH, SNHG20, POU2F2, RGL2, ZHX2, BOLA3, ZNF593, DCTN1, MAN2C1, AGO2, MIR2277, MAP7, LRRC8C, KHK, LLGL2, PCSK7,
REPS1, KLHDC8B, GPR160, ARL4A, B4GALT4, PAIP1, HS1BP3, PPA2, ESS2, EPHB3, ZNF746, RRP1, NOL11, PTK6, METTL5, CEBPA, NEMF, PCDHB13, FLT3LG, TMPO, BTC, MYC, TBX3, PARL, RNF39,
ORC1, LIG3, KIFBP, LPCAT4, USO1, SPTB, ARL8B, GPN3, GCLM, GRPR, SCAF11, SRCIN1, POM121L2, NOC3L, NOL9, COMMD2, TCERG1, SNORA17B, FXN, SORCS2, IGSF9, FAM50B, DENND6B, MRPL17, GJC3,
DIAPH1, APBA1, IRGM, C1QL4, CNIH1, FAM171A1, HIC1, ANKRD18A, TRAM1, TMEM141, NCBP2, MIS18BP1, PHLDA1, ANKRD46, MUC1, CREG2, KCNT1, SNORD54, EPHB1, MS4A6E, AGO1, COL23A1, LZTS2, CBLN2, MRPL42,
EML5, PAFAH2, STEAP1, SRRM3, GRK2, LMO1, PCBD2, CNNM2, ERMP1, LRRC8C-DT, NOXA1, TMEM179B, UBE2L6, PHAX, DMAC2L, NSG2, PSMC4, DEF6, TEX261, ARHGEF16, L2HGDH, PPL, TMC7, MIR3663, BATF2,
PRAME, GGT7, RHCG, PIERCE2, GPRC5B, EP400, ZNF786, TOMM20L, PPARD, CCDC87, MIR3939, CACNB3, RNF224, HSPA2, RAB32, C8G, MUS81, PAIP2, MZT2A, TRAPPC5, NDUFB9, RPL10A, MTDH, TMBIM1, DENR,
TCAM1P, BICD2, DHRS4, ZNF783, PRR14, PCDHB2, PCDHGB2, GPER1, RPL27, U2AF1, DEK, GALK1, IDH1, PLCD3, SPECC1, STK4, DIRAS2, SMPD4, RTN4, IL12A, DUSP11, DNM1, FNTB, PDZD9, IL6,
BICD1, USH1G, TOMM22, SULF2, ADRM1, RUFY2, IL15RA, RELT, TMEM170A, SF3A3, MIR3131, COIL, ERCC4, KIFC2, RPLP0, GFM1, PCDHGB5, NR2F1-AS1, NPAT, RAB8A, B4GALNT1, SORL1, SRSF9, MRPL41, ZFYVE9,
PDRG1, ADSS1, HNRNPUL1, XXYLT1, TSHR, REV1, ELMO3, COMTD1, ZNF425, SLC24A3, FEM1A, ZNF341, EIF3F, MYL12A, EIF4EBP1, SEMA5B, PRPF6, NABP2, GCLC, TLR5, SNX19, FGFR4, EEF2K, PTPRM, MB,
LRRC59, LUC7L2, SCAI, DYNLL1, GALT, EXOSC6, KLHDC9, IBA57, IFT38, MIDN, IRF9, RERG, UQCRC1, NR2C1, SIK1, RPS29, FCHSD2, ULK2, SPATA20, CLUL1, PLEKHJ1, PMPCB, MECOM, NUDT3, STAG2,
TAB1, ABCA2, ZDHHC1, SRSF8, ARHGAP27, CENPB, CCDC144A, PDE5A, ZNF706, SIK2, SF3A2, SPR, POP7, MYO1D, ASNSD1, SNX18, SLFN5, NPY1R, ARL2-SNX15, ARMC12, FAM133B, TIPARP, ATP5ME, METAP1, GLTP,
SVIL, PARP1, CD300LG, SUDS3, PTPRE, WDR70, ELOVL2, MYCL, CATSPERG, POLM, CYB561D1, HINT3, ELL2, B3GLCT, HERC6, RRAGA, ZNF34, LRRTM3, COPZ1, PCP4, BECN1, UCHL3, ANKRD31, APP, KISS1R,
VPS36, CCR1, PIGC, TRIM45, NEK1, FXR2, CRKL, ATP6V1D, CALB2, SDHAP3, MCM10, ADAM15, TMEM51, CADM1, TUBB2A, BIRC2, PITPNC1, RSAD1, SCRN2, AQP3, SLC14A2, DNLZ, DNAJC22, ZCCHC4, MAML2,
YDJC, TRIL, UBFD1, RRP9, TTC33, EME2, DTWD2, CREM, AGBL3, TRAPPC3, SNORA13, SH3GLB2, VPS37D, OR2L13, ABCC5, TRIM47, UTP23, AGFG1, HERC5, DAPK2, NRP1, BMP1, RAB2B, COL22A1, SNAPC5,
IQGAP2, MIR4323, ZNF594, ANKRD39, PCBP2, TUBA1B, NTRK2, NUDT17, IL6R, TPD52L1, H19, ZNF282, MATN2, RRS1, MRPS33, SDC1, RAD51D, ZNF554, SOCS1, UTP6, SPRYD7, CPEB3, CEMIP, GH1, PARP3,
ANKRD18DP, NRXN2, FRS3, GCH1, FAABTP, TUBBP5, DNM2, STARD10, CDK5RAP3, MIR4500HG, KCNH4, DPH7, ANKRD20A11P, CRABP2, TAS1R1, IARS1, SPAG1, CA2, CD274, ZC3H10, TTLL4, ADNP, HDDC3, MRPL38, ERLIN2,
HIF1AN, MIF4GD, IL1RAPL2, NCEH1, ATM, ZNF354A, GDPD5, ZNF219, PRKAB1, ESCO1, CCS, CSPP1, YARS2, GOSR1, MIR601, RPL18A, BPTF, MCIDAS, U2AF2, HOXC10, ZFP64, FLNA, TSLIG3C, TFE3, CYB5A,
POLR2C, GPR37L1, OXTR, ALG5, MIR145, IGSF11, ACKR3, TRIM13, FANCF, NUDT15, MIR3960, TOMM6, MRPL39, SLC36A1, HM13, SIRT4, SDK1, PCDHGA10, RNF43, SYS1, NOP10, TINF2, HAS3, MICALL1, MED12L,
CDH24, TMC5, RWDD3, MIR1322, BRPF3, MAPT, CRBN, ACY1, FIBP, DUSP23, NFKB2, FBXO34, PSMD6, CAB39, HDAC5, PRPF38A, CENPS, PCDHA13, MIR153-1, INTS1, CFL1, STOML1, RFFL, ANKRD36, TLCD1,
EXD3, RNF216, MARVELD2, FRMD3, RPL26L1, SH3GL1, WDR38, DTL, VPS13D, NFE2L2, DPP8, SEC14L1, COL8A2, NBPF10, SFMBT1
